GO term: NAD transmembrane transport
Species: Gallus gallus
Database: Gene Ontology annotations
Description: The process in which a nicotinamide adenine dinucleotide is transported across a membrane; transport may be of either the oxidized form, NAD, or the reduced form, NADH.
Identifier: GO:0035352
Synonyms: NAD membrane transport
Parent terms: is a NAD transport; is a purine-containing compound transmembrane transport; is a nucleotide transmembrane transport
Child terms with annotated genes: mitochondrial NAD transmembrane transport (1)
Aspect: biological process
Evidence codes: IEA electronic annotation

Genes annotated directly (2):
- SLC25A47 (solute carrier family 25 member 47): involved in, IEA
- SLC25A17 (solute carrier family 25 member 17): involved in, IEA

Further genes annotated to more specific terms (1):
- SLC25A51 (solute carrier family 25 member 51)
